Organism: Homo sapiens
Source: GenCC gene-disease validity submissions

Genes (1):
- PIGS (phosphatidylinositol glycan anchor biosynthesis class S): moderate (autosomal recessive, Ambry Genetics); definitive (autosomal recessive, ClinGen) PMID:11483512 PMID:30269814; strong (autosomal recessive, Labcorp Genetics (formerly Invitae)) PMID:29997391 PMID:30269814; strong (autosomal recessive, G2P) PMID:30269814; 1 more

Disease: glycosylphosphatidylinositol biosynthesis defect 18
Identifier: MONDO:0029140
